Gene set: OPN4
Species: Homo sapiens
Database: Harmonizome dataset Pathway Commons Protein-Protein Interactions
Description: opsin 4. Opsins are members of the guanine nucleotide-binding protein (G protein)-coupled receptor superfamily. This gene encodes a photoreceptive opsin protein that is expressed within the ganglion and amacrine cell layers of the retina. In mouse, retinal ganglion cell axons expressing this gene projected to the suprachiasmatic nucleus and other brain nuclei involved in circadian photoentrainment. In mouse, this protein is coupled to a transient receptor potential (TRP) ion channel through a G protein signaling pathway and produces a physiologic light response via membrane depolarization and increased intracellular calcium. The protein functions as a sensory photopigment and may also have photoisomerase activity. Experiments with knockout mice indicate that this gene attenuates, but does not abolish, photoentrainment. Alternative splicing results in multiple transcript variants encoding different isoforms. [provided by RefSeq, Jul 2008] (NCBI Entrez Gene Database, 94233)
Link: http://www.ncbi.nlm.nih.gov/gene/94233
Set type: interacting protein
Association: protein-protein associations from low-throughput or high-throughput protein-protein interaction data
Measurement: association by data aggregation

Genes (1):
ARR3
